Entamoebiasis
Homo sapiens, DisGeNET, curated associations

UMLS: C0014324
Class: Disease or Syndrome

Associated genes (6):
- IFNG (interferon gamma): score 0.30; CTD; 1 papers
- IL1B (interleukin 1 beta): score 0.30; CTD; 1 papers
- IL2 (interleukin 2): score 0.30; CTD; 1 papers
- IL5 (interleukin 5): score 0.30; CTD; 1 papers
- IL6 (interleukin 6): score 0.30; CTD; 1 papers
- IL10 (interleukin 10): score 0.30; CTD; 1 papers
